premature bone ossification
Mus musculus, Mouse Genome Informatics, Mammalian Phenotype annotations of single-gene genotypes

early onset of the formation of bone

Identifier: MP:0003416
Parent terms: is a abnormal bone ossification
Child terms with annotated genes: premature endochondral bone ossification (7); premature intramembranous bone ossification (15)

Genes whose perturbation gives this phenotype (10):
- Cav1 (caveolin 1, caveolae protein): Cav1<tm1Mls>/Cav1<tm1Mls> PMID:17550335
- Cnn1 (calponin 1): Cnn1<tm1Tkhi>/Cnn1<tm1Tkhi> PMID:9893025
- Fgf9 (fibroblast growth factor 9): Fgf9<tm1.2Zqch>/Fgf9<tm1.2Zqch> PMID:33959039
- Igf2r (insulin-like growth factor 2 receptor): Igf2r<tm1Wag>/Igf2r<+> PMID:7984240; Igf2r<tm1Wag>/Igf2r<tm1Wag> PMID:7984240
- Ltbp3 (latent transforming growth factor beta binding protein 3): Ltbp3<tm1Bdvc>/Ltbp3<tm1Bdvc> PMID:11790802
- Prdm16 (PR domain containing 16): Prdm16<csp1>/Prdm16<csp1> PMID:20007998
- Pthlh (parathyroid hormone-like peptide): Pthlh<tm1Hmk>/Pthlh<tm1Hmk> PMID:9391087
- Samd1 (sterile alpha motif domain containing 1): Samd1<tm1Pfi>/Samd1<tm1Pfi> PMID:36810619
- Thbs3 (thrombospondin 3): Thbs3<tm1Bst>/Thbs3<tm1Bst> PMID:15964815
- Xylt1 (xylosyltransferase 1): Xylt1<npo>/Xylt1<npo> PMID:24161523

Further genes annotated to more specific terms (16):
- Erf (Ets2 repressor factor)
- Hdac4 (histone deacetylase 4)
- Twist1 (twist basic helix-loop-helix transcription factor 1)
- Pfas (phosphoribosylformylglycinamidine synthase (FGAR amidotransferase))
- Fgfr3 (fibroblast growth factor receptor 3)
- Fgfr2 (fibroblast growth factor receptor 2)
- Bey (bulgy-eye)
- Thrb (thyroid hormone receptor beta)
- Dusp6 (dual specificity phosphatase 6)
- Gli3 (GLI-Kruppel family member GLI3)
- Nsdhl (NAD(P) dependent steroid dehydrogenase-like)
- Ahdc1 (AT hook, DNA binding motif, containing 1)
- Frem1 (Fras1 related extracellular matrix protein 1)
- Fgfr1 (fibroblast growth factor receptor 1)
- Axin2 (axin 2)
- Tgfbr1 (transforming growth factor, beta receptor I)
